Gene set: OVISE-ovary
Species: Homo sapiens
Database: Enrichr library Achilles fitness
Set type: genes whose shRNA knockdown changes the fitness of a cancer cell line more than in other lines
Resource: http://www.broadinstitute.org/achilles

Fitness increased (54):
PIN1, SLC71A2, PREPL, DNTT, AMELX, IL26, ERI1, ACTN4, HS6ST3, SLK, PRSS12, HCN3, SLC28A1, ARPC5, ANAPC2, CIRSR, POLR1C, GLP1R, CTU1, TAS2R42, GTF2I, SETBP1, ANXA1, CXCL1, EXOSC2,
CHRNB2, RNF19B, ELF5, CCL7, F9, SOX14, CETN3, OR1E1, CALML5, DDX18, RBM10, OR2S2, SNHG29, LZIC, RAB35, EPCAM, H4C13, SLC16A5, CPN1, USP18, ERCC6, ST6GALNAC6, LY75, MPO, PLXNA4,
PSTPIP2, CRYBB1, GPR143, NR2F6

Fitness decreased (150):
- NUDT9 (nudix hydrolase 9)
- OIP5 (Opa interacting protein 5)
- PSMB5 (proteasome 20S subunit beta 5)
- RPS25 (ribosomal protein S25)
- DNM1L (dynamin 1L)
- CDK2 (cyclin dependent kinase 2)
- EIF2S2 (eukaryotic translation initiation factor 2 subunit beta)
- MAX (MYC associated transcriptional regulator X)
- DDB1 (damage specific DNA binding protein 1)
- RPAP1 (RNA polymerase II associated protein 1)
- SULT1C4 (sulfotransferase family 1C member 4)
- PRPF6 (pre-mRNA processing factor 6)
- PAX8 (paired box 8)
- RAPGEF1 (Rap guanine nucleotide exchange factor 1)
- HES4 (hes family bHLH transcription factor 4)
- EIF2B3 (eukaryotic translation initiation factor 2B subunit gamma)
- TPK1 (thiamin pyrophosphokinase 1)
- TGIF1 (TGFB induced factor homeobox 1)
- SUMO2 (small ubiquitin like modifier 2)
- TRIM51 (tripartite motif-containing 51)
- MED19 (mediator complex subunit 19)
- THBS3 (thrombospondin 3)
- ARNT (aryl hydrocarbon receptor nuclear translocator)
- DCTN1 (dynactin subunit 1)
- PIK3CA (phosphatidylinositol-4,5-bisphosphate 3-kinase catalytic subunit alpha)
- COPE (coat protein complex I subunit epsilon)
- KHDRBS1 (KH RNA binding domain containing, signal transduction associated 1)
- EXOSC8 (exosome component 8)
- TRIM63 (tripartite motif containing 63)
- ATP2A2 (ATPase sarcoplasmic/endoplasmic reticulum Ca2+ transporting 2)
- EGLN1 (egl-9 family hypoxia inducible factor 1)
- LOC731605
- FIP1L1 (factor interacting with PAPOLA and CPSF1)
- TNFSF12 (TNF superfamily member 12)
- NSMCE1 (NSE1 component of SMC5/6 complex)
- SRSF7 (serine and arginine rich splicing factor 7)
- RPS10 (ribosomal protein S10)
- CTR9 (CTR9 component of Paf1/RNA polymerase II complex)
- VPS13D (vacuolar protein sorting 13 homolog D)
- NAT8B (N-acetyltransferase 8B (putative, gene/pseudogene))
- SMARCA4 (SWI/SNF related BAF chromatin remodeling complex subunit ATPase 4)
- ARID1B (AT-rich interaction domain 1B)
- CDC5L (cell division cycle 5 like)
- PSMC1 (proteasome 26S subunit, ATPase 1)
- UFC1 (ubiquitin-fold modifier conjugating enzyme 1)
- HAUS1 (HAUS augmin like complex subunit 1)
- YME1L1 (YME1 like 1 ATPase)
- DLST (dihydrolipoamide S-succinyltransferase)
- TACC3 (transforming acidic coiled-coil containing protein 3)
- TRAPPC8 (trafficking protein particle complex subunit 8)
- BUB1B (BUB1 mitotic checkpoint serine/threonine kinase B)
- CLK3 (CDC like kinase 3)
- KDM1A (lysine demethylase 1A)
- NUP205 (nucleoporin 205)
- ARF1 (ARF GTPase 1)
- BCL2L1 (BCL2 like 1)
- ITGA3 (integrin subunit alpha 3)
- EIF5A (eukaryotic translation initiation factor 5A)
- ABCB7 (ATP binding cassette subfamily B member 7)
- PSMB1 (proteasome 20S subunit beta 1)
- CDK9 (cyclin dependent kinase 9)
- EXOSC1 (exosome component 1)
- MED9 (mediator complex subunit 9)
- PSMC2 (proteasome 26S subunit, ATPase 2)
- SAE1 (SUMO1 activating enzyme subunit 1)
- MED1 (mediator complex subunit 1)
- DDX46 (DEAD-box helicase 46)
- PSMD12 (proteasome 26S subunit, non-ATPase 12)
- AP2M1 (adaptor related protein complex 2 subunit mu 1)
- CTNNBL1 (catenin beta like 1)
- SSRP1 (structure specific recognition protein 1)
- CASP8AP2 (caspase 8 associated protein 2)
- MAD2L1 (mitotic arrest deficient 2 like 1)
- USP9X (ubiquitin specific peptidase 9 X-linked)
- CWC22 (CWC22 spliceosome associated protein)
- SNRPD1 (small nuclear ribonucleoprotein D1 polypeptide)
- AHCYL1 (adenosylhomocysteinase like 1)
- ZC3H18 (zinc finger CCCH-type containing 18)
- ARPC4-TTLL3 (ARPC4-TTLL3 readthrough)
- STEAP3 (STEAP3 metalloreductase)
- RHOT2 (ras homolog family member T2)
- KDM2A (lysine demethylase 2A)
- MTCH2 (mitochondrial carrier 2)
- WFDC5 (WAP four-disulfide core domain 5)
- PSMA4 (proteasome 20S subunit alpha 4)
- SNRPB (small nuclear ribonucleoprotein polypeptides B and B1)
- RPS12 (ribosomal protein S12)
- PPTC7 (protein phosphatase targeting COQ7)
- PSMB6 (proteasome 20S subunit beta 6)
- GAK (cyclin G associated kinase)
- MED14 (mediator complex subunit 14)
- SSB (small RNA binding exonuclease protection factor La)
- QARS
- CSE1L (chromosome segregation 1 like)
- JOSD1 (Josephin domain containing 1)
- GPS1 (G protein pathway suppressor 1)
- GRHL2 (grainyhead like transcription factor 2)
- BCLAF1 (BCL2 associated transcription factor 1)
- UBE2F-SCLY (UBE2F-SCLY readthrough (NMD candidate))
- ACTB (actin beta)
- FBXW7 (F-box and WD repeat domain containing 7)
- SNRPF (small nuclear ribonucleoprotein polypeptide F)
- GTSE1 (G2 and S-phase expressed 1)
- TUBB4B (tubulin beta 4B class IVb)
- ATP6V1B2 (ATPase H+ transporting V1 subunit B2)
- PSMA7 (proteasome 20S subunit alpha 7)
- KRTAP23-1 (keratin associated protein 23-1)
- WDR44 (WD repeat domain 44)
- ARPC4 (actin related protein 2/3 complex subunit 4)
- CKAP5 (cytoskeleton associated protein 5)
- PAK1IP1 (PAK1 interacting protein 1)
- RRAGC (Ras related GTP binding C)
- EXOSC9 (exosome component 9)
- IARS2 (isoleucyl-tRNA synthetase 2, mitochondrial)
- HNF1B (HNF1 homeobox B)
- KLF5 (KLF transcription factor 5)
- RPS10-NUDT3 (RPS10-NUDT3 readthrough)
- GPN3 (GPN-loop GTPase 3)
- EIF5AL1 (eukaryotic translation initiation factor 5A like 1)
- ACO2 (aconitase 2)
- ARID3A (AT-rich interaction domain 3A)
- SYT13 (synaptotagmin 13)
- UBR5 (ubiquitin protein ligase E3 component n-recognin 5)
- TSC22D2 (TSC22 domain family member 2)
- BAG6 (BAG cochaperone 6)
- MAPK1 (mitogen-activated protein kinase 1)
- ADSS2 (adenylosuccinate synthase 2)
- NSF (N-ethylmaleimide sensitive factor, vesicle fusing ATPase)
- LEO1 (LEO1 component of Paf1/RNA polymerase II complex)
- PKM (pyruvate kinase M1/2)
- SIN3A (SIN3 transcription regulator family member A)
- LARS1 (leucyl-tRNA synthetase 1)
- SCAP (SREBF chaperone)
- RAN (RAN, member RAS oncogene family)
- ALX4 (ALX homeobox 4)
- UBE2I (ubiquitin conjugating enzyme E2 I)
- ARF4 (ARF GTPase 4)
- MCM2 (minichromosome maintenance complex component 2)
- POLR2A (RNA polymerase II subunit A)
- VPS11 (VPS11 core subunit of CORVET and HOPS complexes)
- KRR1 (KRR1 small subunit processome component)
- LTK (leukocyte receptor tyrosine kinase)
- DDX6 (DEAD-box helicase 6)
- NAA15 (N-alpha-acetyltransferase 15, NatA auxiliary subunit)
- EIF3J (eukaryotic translation initiation factor 3 subunit J)
- DUS1L (dihydrouridine synthase 1 like)
- TOMM40 (translocase of outer mitochondrial membrane 40)
- PPP6C (protein phosphatase 6 catalytic subunit)
- COPA (coat protein complex I subunit alpha)
- TOPBP1 (DNA topoisomerase II binding protein 1)
